Disease: Toxic Epidermal Necrolysis
Species: Homo sapiens
Database: DisGeNET, all sources
UMLS: C0014518
Class: Disease or Syndrome

Score 0.3 or more (29):
- HLA-B (major histocompatibility complex, class I, B)
- HLA-A (major histocompatibility complex, class I, A)
- HLA-C (major histocompatibility complex, class I, C)
- IFNG (interferon gamma)
- PTGER3 (prostaglandin E receptor 3)
- NOS2 (nitric oxide synthase 2)
- PARP1 (poly(ADP-ribose) polymerase 1)
- ALB (albumin)
- CAV1 (caveolin 1)
- CSF3 (colony stimulating factor 3)
- CTNNB1 (catenin beta 1)
- EP300 (EP300 lysine acetyltransferase)
- IFNA2 (interferon alpha 2)
- MIF (macrophage migration inhibitory factor)
- NEDD4 (NEDD4 E3 ubiquitin protein ligase)
- NUCB1 (nucleobindin 1)
- PML (PML nuclear body scaffold)
- PSMC5 (proteasome 26S subunit, ATPase 5)
- PTGIS (prostaglandin I2 synthase)
- RB1 (RB transcriptional corepressor 1)
- VCP (valosin containing protein)
- CUL4A (cullin 4A)
- CUL1 (cullin 1)
- ELMO1 (engulfment and cell motility 1)
- RBX1 (ring-box 1)
- CELF2 (CUGBP Elav-like family member 2)
- COPS5 (COP9 signalosome subunit 5)
- FBXO6 (F-box protein 6)
- DERL1 (derlin 1)

Score 0.1 to 0.3 (8):
NFKBIZ, POU5F1, TCF19, DDX39B, PSORS1C1, UMAD1, PSORS1C3, ATP6V1G2-DDX39B

Score below 0.1, mostly text-mined (106):
HSPG2, GNLY, HLA-DRB1, TNF, TLR3, CASP8, CYP2C9, IKZF1, RBM45, ANXA1, FAS, CYP2B6, CYP2C19, EGFR, GZMB, HLA-DQB1, CCL17, TP53, CCL27, HCP5, RIPK3, MPRIP, AKR1B1, ALOX5, APC,
FASLG, C5AR1, CASP9, CD33, CD37, CRP, CYP2C18, CYP2D6, CYP3A4, TIMM8A, DSP, EPHX1, ERBB2, ERCC1, ETS2, FDXR, FPR1, FSHB, GFER, GJA1, CCR10, GSTM1, HDLBP, CFH, HMGB1,
IFNA1, IFNA13, IL4, IL4R, IL10, IL13, IL15, JAK2, LMNA, MDM2, CXCL9, MT-CO2, NOS3, NPY, PAEP, PCM1, ABCB1, PLG, RET, SCN1A, SCT, SDHD, SFRP1, SGSH, SOD1,
SPTBN2, TGFB1, TGFB2, THBS1, TLR2, TNFRSF1B, UPP1, ZNF35, BAG6, PROM1, WASF1, SPAG9, ABCG2, KEAP1, SCO2, BCL2L10, ABCB6, TRAF3IP2, SETX, CABIN1, ARIH1, PART1, SLC17A5, CD274, MARCHF1,
PLXNA3, PANK2, MLKL, MIR18A, MIR214, MICA
